central retinal vein occlusion
Rattus norvegicus, Rat Genome Database disease ontology annotations

An obstruction occurring within the central retinal vein, which is the sole venous drainage source of the retina.

Identifier: DOID:2450
Synonyms: central retinal vein thrombosis; CRVO; CRVT
Parent terms: is a retinal vein occlusion
Evidence codes: IEP expression pattern; ISO sequence orthology

Genes annotated directly (2):
- Serpinf1 (serpin family F member 1): IEP PMID:21487926
- Proc (protein C, inactivator of coagulation factors Va and VIIIa): treatment, ISO PMID:20688738
